Disease: Mitochondrial Diseases
Species: Homo sapiens
Database: DisGeNET, curated associations
UMLS: C0751651
Class: Disease or Syndrome

Associated genes (49):
- SCO1 (synthesis of cytochrome C oxidase 1): score 0.52; CTD, GENOMICS_ENGLAND; 2 papers
- FOXRED1 (FAD dependent oxidoreductase domain containing 1): score 0.51; CTD, GENOMICS_ENGLAND; 2 papers
- NUBPL (NUBP iron-sulfur cluster assembly factor, mitochondrial): score 0.51; CTD, GENOMICS_ENGLAND; 2 papers
- POLG (DNA polymerase gamma, catalytic subunit): score 0.50; CTD; 1 papers
- SURF1 (SURF1 cytochrome c oxidase assembly factor): score 0.35; GENOMICS_ENGLAND; 1 papers
- SCO2 (synthesis of cytochrome C oxidase 2): score 0.35; GENOMICS_ENGLAND; 1 papers
- SDHB (succinate dehydrogenase complex iron sulfur subunit B): score 0.34; GENOMICS_ENGLAND; 2 papers
- BCS1L (BCS1 ubiquinol-cytochrome c reductase complex chaperone): score 0.33; GENOMICS_ENGLAND; 1 papers
- NDUFA1 (NADH:ubiquinone oxidoreductase subunit A1): score 0.33; GENOMICS_ENGLAND; 2 papers
- NDUFS4 (NADH:ubiquinone oxidoreductase subunit S4): score 0.33; GENOMICS_ENGLAND; 1 papers
- TMEM70 (transmembrane protein 70): score 0.33; GENOMICS_ENGLAND; 1 papers
- MGME1 (mitochondrial genome maintenance exonuclease 1): score 0.33; CTD; 1 papers
- COX10 (cytochrome c oxidase assembly factor heme A:farnesyltransferase COX10): score 0.32; GENOMICS_ENGLAND; 1 papers
- NDUFAF3 (NADH:ubiquinone oxidoreductase complex assembly factor 3): score 0.32; GENOMICS_ENGLAND; 1 papers
- NDUFAF5 (NADH:ubiquinone oxidoreductase complex assembly factor 5): score 0.32; GENOMICS_ENGLAND; 2 papers
- NDUFV1 (NADH:ubiquinone oxidoreductase core subunit V1): score 0.31; GENOMICS_ENGLAND; 1 papers
- NDUFS8 (NADH:ubiquinone oxidoreductase core subunit S8): score 0.31; GENOMICS_ENGLAND; 1 papers
- SOD2 (superoxide dismutase 2): score 0.31; CTD; 1 papers
- NDUFAF4 (NADH:ubiquinone oxidoreductase complex assembly factor 4): score 0.31; GENOMICS_ENGLAND; 1 papers
- NDUFAF1 (NADH:ubiquinone oxidoreductase complex assembly factor 1): score 0.31; GENOMICS_ENGLAND; 1 papers
- TTC19 (tetratricopeptide repeat domain 19): score 0.31; GENOMICS_ENGLAND; 1 papers
- COX4I1 (cytochrome c oxidase subunit 4I1): score 0.30; GENOMICS_ENGLAND; 0 papers
- COX6B1 (cytochrome c oxidase subunit 6B1): score 0.30; GENOMICS_ENGLAND; 1 papers
- COX15 (cytochrome c oxidase assembly factor COX15): score 0.30; GENOMICS_ENGLAND; 1 papers
- MPV17 (mitochondrial inner membrane protein MPV17): score 0.30; CTD; 1 papers
- NDUFA2 (NADH:ubiquinone oxidoreductase subunit A2): score 0.30; GENOMICS_ENGLAND; 1 papers
- NDUFA8 (NADH:ubiquinone oxidoreductase subunit A8): score 0.30; GENOMICS_ENGLAND; 1 papers
- NDUFA10 (NADH:ubiquinone oxidoreductase subunit A10): score 0.30; GENOMICS_ENGLAND; 1 papers
- NDUFS1 (NADH:ubiquinone oxidoreductase core subunit S1): score 0.30; GENOMICS_ENGLAND; 1 papers
- NDUFS2 (NADH:ubiquinone oxidoreductase core subunit S2): score 0.30; GENOMICS_ENGLAND; 1 papers
- NDUFS3 (NADH:ubiquinone oxidoreductase core subunit S3): score 0.30; GENOMICS_ENGLAND; 1 papers
- NDUFS5 (NADH:ubiquinone oxidoreductase subunit S5): score 0.30; GENOMICS_ENGLAND; 0 papers
- NDUFS6 (NADH:ubiquinone oxidoreductase subunit S6): score 0.30; GENOMICS_ENGLAND; 1 papers
- NDUFV3 (NADH:ubiquinone oxidoreductase subunit V3): score 0.30; GENOMICS_ENGLAND; 0 papers
- NOS2 (nitric oxide synthase 2): score 0.30; CTD; 1 papers
- SDHC (succinate dehydrogenase complex subunit C): score 0.30; GENOMICS_ENGLAND; 1 papers
- SDHD (succinate dehydrogenase complex subunit D): score 0.30; GENOMICS_ENGLAND; 1 papers
- UQCRB (ubiquinol-cytochrome c reductase binding protein): score 0.30; GENOMICS_ENGLAND; 1 papers
- NOL3 (nucleolar protein 3): score 0.30; CTD; 1 papers
- LRPPRC (leucine rich pentatricopeptide repeat containing): score 0.30; GENOMICS_ENGLAND; 1 papers
- FASTKD2 (FASTK mitochondrial RNA regulator 2): score 0.30; GENOMICS_ENGLAND; 1 papers
- NDUFA13 (NADH:ubiquinone oxidoreductase subunit A13): score 0.30; GENOMICS_ENGLAND; 1 papers
- TACO1 (translational activator of cytochrome c oxidase I): score 0.30; GENOMICS_ENGLAND; 1 papers
- SDHAF2 (succinate dehydrogenase complex assembly factor 2): score 0.30; GENOMICS_ENGLAND; 1 papers
- COX4I2 (cytochrome c oxidase subunit 4I2): score 0.30; GENOMICS_ENGLAND; 1 papers
- ATPAF2 (ATP synthase mitochondrial F1 complex assembly factor 2): score 0.30; GENOMICS_ENGLAND; 2 papers
- NDUFA11 (NADH:ubiquinone oxidoreductase subunit A11): score 0.30; GENOMICS_ENGLAND; 1 papers
- NDUFS7 (NADH:ubiquinone oxidoreductase core subunit S7): score 0.30; GENOMICS_ENGLAND; 1 papers
- SDHAF1 (succinate dehydrogenase complex assembly factor 1): score 0.30; GENOMICS_ENGLAND; 1 papers
